Organism: Homo sapiens
Source: Harmonizome dataset DISEASES Text-mining Gene-Disease Association Evidence Scores
Set type: disease
Association: gene-disease associations from automated text-mining of biomedical literature
Measurement: association by text-mining

Genes (8):
PGRMC1, MIB1, NF2, F7, CHGA, F3, PLAT, F2

Set: anterior cranial fossa meningioma
